Organism: Caenorhabditis elegans
Source: WormBase development annotations

Genes expressed at this stage: WBPaper00040986 (105):
- pgp-3 (Multidrug resistance protein pgp-3)
- cep-1 (Transcription factor cep-1)
- elt-6 (Transcription factor elt-6)
- elt-2 (Transcription factor elt-2)
- isw-1 (Chromatin-remodeling complex ATPase chain isw-1)
- hlh-3 (Helix-loop-helix protein 3)
- F16B12.6 (DUF7747 domain-containing protein)
- B0310.2 (C2H2-type domain-containing protein;Putative zinc finger protein B0310.2)
- T22C8.3 (C2H2-type domain-containing protein)
- tbx-8 (T-box transcription factor tbx-8)
- nhr-79 (Nuclear hormone receptor family member nhr-79;Nuclear receptor domain-containing protein)
- sdc-2 (Sex determination and dosage compensation protein sdc-2)
- ref-2 (Zinc finger transcription factor ref-2)
- pax-3 (Paired box protein 3 homolog)
- C50F7.5 (Basic proline-rich protein)
- cnd-1 (Neurogenic differentiation factor 1)
- dpy-31 (Zinc metalloproteinase dpy-31)
- tbx-11 (Putative T-box protein 11)
- ceh-6 (Homeobox protein ceh-6)
- swsn-7 (ARID domain-containing protein;SWI/SNF chromatin remodeling complex subunit swsn-7)
- lin-11 (Protein lin-11)
- unc-130 (Forkhead box protein unc-130)
- ceh-43 (Homeobox domain-containing protein;Homeobox protein ceh-43)
- dve-1 (Homeobox protein dve-1)
- ceh-32 (Homeobox protein ceh-32)
- fkh-4 (Forkhead box protein fkh-4)
- lsy-27 (Zinc finger protein lsy-27)
- lin-26 (Transcription factor lin-26)
- nhr-69 (Nuclear hormone receptor family member nhr-69)
- hlh-26 (Helix-loop-helix protein 26)
- F21D5.9 (C2H2-type domain-containing protein)
- ceh-21 (Homeobox protein ceh-21)
- lin-1 (ETS domain-containing protein)
- sdz-28 (BTB domain-containing protein)
- end-1 (GATA-type domain-containing protein)
- ref-1 (Regulator of fusion ref-1)
- nhr-68 (NR LBD domain-containing protein;Nuclear hormone receptor family member nhr-68)
- vab-7 (Homeobox protein vab-7)
- hsp-3 (Heat shock 70 kDa protein C)
- mir-57 (ncRNA)
- sea-1 (T-box transcription factor 18)
- madf-10 (MADF domain-containing protein)
- lir-2 (C2H2-type domain-containing protein)
- F38C2.7 (C3H1-type domain-containing protein)
- sdz-38 (C2H2-type domain-containing protein)
- moe-3 (CCCH-type zinc finger protein moe-3)
- sma-9 (Transcription factor sma-9)
- nob-1 (Homeobox protein nob-1)
- die-1 (C2H2-type domain-containing protein)
- myrf-2 (Myelin regulatory factor homolog 2, N-terminal)
- sup-37 (C2H2-type domain-containing protein)
- nhr-2 (Nuclear hormone receptor family member nhr-2)
- eef-1A.1 (Elongation factor 1-alpha)
- pha-4 (Defective pharyngeal development protein 4)
- hlh-1 (Myoblast determination protein 1 homolog)
- zip-9 (BZIP domain-containing protein)
- ceh-41 (Homeobox domain-containing protein)
- dhhc-10 (Palmitoyltransferase)
- irx-1 (Putative iroquois-class homeodomain protein irx-1)
- cwn-1 (Protein Wnt-1)
- hnd-1 (Hand transcription factor 1)
- dpl-1 (Transcription factor dpl-1)
- tbx-38 (T-box protein 38)
- glp-1 (glp-1/Notch intracellular domain)
- C25D7.10 (TPT domain-containing protein)
- his-72 (Histone H3.3 type 2)
- tlp-1 (Zinc finger protein tlp-1)
- attf-4 (AT hook-containing protein attf-4)
- ceh-27 (Homeobox domain-containing protein)
- nhr-23 (Nuclear hormone receptor family member nhr-23)
- aptf-4 (Transcription factor aptf-4)
- nfyb-1 (Nuclear transcription factor Y subunit nfyb-1)
- dsl-1 (Delta-like protein dsl-1)
- egl-5 (Homeobox protein egl-5)
- gadr-1 (pseudo)
- ceh-36 (Homeobox protein ceh-36)
- pgp-2 (ABC-type xenobiotic transporter)
- pal-1 (Homeobox protein pal-1)
- lin-13 (Zinc finger protein lin-13)
- pbrm-1 (Bromo domain-containing protein;HMG box domain-containing protein)
- rbm-26 (C3H1-type domain-containing protein;RRM domain-containing protein)
- mep-1 (MOG interacting and ectopic P-granules protein 1)
- nhr-25 (Nuclear hormone receptor family member nhr-25)
- alr-1 (Homeobox ARX homolog alr-1)
- egl-27 (Egg-laying defective protein 27;GATA-type domain-containing protein)
- attf-2 (AT hook Transcription Factor family)
- elt-1 (GATA-type domain-containing protein;Transcription factor elt-1)
- ZK185.1 (C2H2-type domain-containing protein;Coiled-coil domain-containing protein 52)
- mml-1 (BHLH domain-containing protein;Protein WBSCR14 homolog)
- lin-39 (Homeobox protein lin-39)
- tps-2 (Alpha,alpha-trehalose-phosphate synthase;Trehalose-6-phosphate phosphatase C-terminal domain-containing protein)
- pes-1 (Forkhead box protein pes-1)
- hmg-1.2 (High mobility group protein 1.2)
- cdc-5L (Cell division cycle 5-like protein)
- tbx-9 (T-box transcription factor tbx-9)
- end-3 (GATA-type domain-containing protein)
- saeg-2 (Suppressor of activated egl-4 protein 2)
- hmg-11 (HMG)
- mab-5 (Homeobox protein mab-5)
- elt-7 (Transcription factor elt-7)
- eor-1 (C2H2-type domain-containing protein;Zinc finger protein)
- R144.3 (C2H2-type domain-containing protein)
- skr-8 (Skp1-related protein)
- nhr-57 (Nuclear hormone receptor family member nhr-57)
- tbx-37 (T-box protein 37)

Life stage: 166 min post first-cleavage Ce
The time period encompassing the 166th minute post first cleavage at 20 Centigrade with respect to Sulston's lineage tree.
Identifier: WBls:0000277
Parent terms: is a occurrent; is a C. elegans life stage occurring during gastrulation; part of gastrulating embryo Ce
